Gene set: Hearing Loss, Partial
Species: Homo sapiens
Database: Enrichr library DisGeNET
Set type: genes associated with a disease
Resource: https://www.disgenet.org

Genes (259):
ABCA12, ABCB6, ABCD1, ACSL4, ACVR1, AHSG, AIFM1, AK2, AKT1, ALOX12B, ALOXE3, AMMECR1, AP1S1, ARID1A, ARID1B, ARID2, ARSB, ARSL, ASPA, ATP8B1, BCOR, BCS1L, BPNT2, BRAF, BTD,
BTK, CABP2, CACNA1D, CDC45, CDH23, CDK20, CDKL5, CEACAM16, CERS3, CERT1, CHD4, CHD7, CHST14, CHST3, CLCN7, CLDN14, COL10A1, COL1A1, COL1A2, COL2A1, COL4A3, COL4A4, COL4A6, COLEC10, COLEC11,
COQ7, CREBBP, CTSA, DACT1, DDX11, DHCR7, DHX30, DMBX1, EBP, EDN3, EDNRB, ELMOD3, EP300, ERCC2, ERCC3, ERCC4, ERCC5, EXOSC8, EYA1, EYA4, FANCA, FANCC, FANCD2, FANCE, FGFR2,
FGFR3, FIG4, FLCN, FLNA, FMR1, FOXC1, FOXG1, FUCA1, G6PC3, GAA, GABBR2, GALC, GALNS, GBA1, GCH1, GDF3, GDF6, GIPC3, GJB2, GJB6, GLB1, GNAS, GNS, GPC3, GPC4,
GRXCR1, GUSB, HARS1, HCCS, HGSNAT, HIVEP1, IDS, IDUA, ITGB6, ITM2B, KARS1, KAT6B, KCNE5, KCNQ4, KDM6A, KMT2D, KRAS, KYNU, L2HGDH, LETM1, LIG4, LMNB2, LRP4, MANBA, MARS2,
MASP1, MBTPS2, MCTP2, MECP2, MED12, MEOX1, MGP, MITF, MORC2, MSRB3, MT-ATP8, MT-TL1, MYCN, MYH3, NAA10, NAGA, NAGLU, NALCN, NDRG1, NELFA, NFIX, NIPAL4, NLRP3, NOTCH2, NSD2,
NSUN2, NTNG1, NUS1, NXN, OFD1, ORC1, OTOF, OTOG, OTOGL, OTUD6B, P2RX2, PAX3, PCDH15, PCLO, PDE4D, PEPD, PEX13, PIEZO1, PIGA, PIGL, PIK3CA, PITX2, PLA2G6, PLOD3, PMP22,
PNPLA1, PNPT1, POGZ, POLA1, PORCN, POU4F3, PPP1R15B, PQBP1, PRDM5, PRKAR1A, PRPS1, PTEN, PTH1R, PTPRQ, PTRH2, PYCR2, RAI1, RECQL4, RFT1, RMND1, ROR2, RPL11, RRM2B, RUNX2, SALL1,
SALL4, SC5D, SDHB, SDHC, SDHD, SEMA3E, SF3B4, SGSH, SH3TC2, SIN3A, SIX1, SIX5, SLC26A2, SLC26A4, SLC29A3, SLC33A1, SMAD4, SMARCA4, SMARCB1, SMARCE1, SNX10, SOST, SOX10, SOX11, SOX2,
SOX9, SRP72, STAMBP, STXBP1, SUMF1, TBC1D24, TBX15, TBX22, TCF12, TCIRG1, TELO2, TGFB1, TGM1, THRB, TINF2, TK2, TMIE, TNC, TNFRSF11A, TNFRSF11B, TNFSF11, TP63, TTR, TWIST1, TWIST2,
TWNK, USH2A, VPS11, WAC, WFS1, WHRN, ZBTB20, ZIC1, ZNF469
